Organism: Homo sapiens
Source: Harmonizome dataset DepMap CRISPR Gene Dependency
Set type: cell line
Association: gene-cell line associations by sensitivity of cell line to gene knockdown
Measurement: relative cell proliferation

Genes (759):
YDJC, FAM78A, GPC5, NALF1, GNAZ, QRFP, CCDC116, RSPH14, MCUR1, N4BP3, BCR, RTN4R, CLDN5, PPM1F, LAMC3, P2RX6, GATA1, ABL1, INPPL1, CDHR3, METAP1D, DGCR6L, TSSK2, TMEM202, BLCAP,
CBFA2T3, NQO2, PINK1, ZNF33B, FIBCD1, C20orf141, SLC6A20, TMEM43, TRIM27, LMO2, CXCR5, OBSCN, AIFM3, OLAH, PATL1, CCDC170, NRL, FBXL5, KANK3, TOP3B, ZP3, RHOBTB1, TRMT2A, MARCHF3, NKIRAS2,
PTPRU, ZNF74, CSPG5, SLC28A1, MYO3B, RNASET2, CAP2, AIF1L, HCRTR1, IL24, PPT2, DGCR2, SEPTIN5, IL22RA1, FUT3, STAT5B, CCT8L2, TUBB4A, C22orf39, WDR45B, MUSK, RPEL1, RXFP1, INTU, MFAP5,
GALNT14, CAMK1, FGD5, ZDHHC8, CLEC1A, LMTK3, LUZP1, ANAPC7, SNX29, CCR5, MPPE1, H3-5, KCNK4, NEU1, GALNT1, CACNB4, SLC7A4, ST6GALNAC4, AP4B1, KCNS1, MYH1, MCF2L2, TUBA8, FUT2, DNAJB13,
ATP2C2, ADAMTS14, RADIL, STRA8, CCDC9B, LRRC8A, LRRC32, EHHADH, GAB2, SFRP4, OPRK1, DNAJC5G, PRRT3, MICU1, SNX2, UPK1A, LRRC8D, PSD, CMAS, ALDH18A1, MAP3K12, LCN12, SMCHD1, SLC26A9, POTEM,
CHST9, DUSP13B, TBX1, SARDH, ZNF436, CCDC74A, COMT, LRRC2, SIRT4, TMEM190, BAZ2A, NTNG2, TBC1D16, MEGF10, CAPN9, SLC35A1, CRISPLD2, CBY3, ALOX5, GCC1, TAOK1, RET, MLEC, SP6, PTEN,
CLEC2L, FNDC7, F2R, CLPP, RGS16, AGER, DBH, OR14A16, QKI, FLVCR1, NBPF3, C2, HBD, RAPGEF3, GP1BB, SLC44A4, TMEM218, REM1, KCNH4, NINJ1, S100P, MYOZ1, LSM1, OR10G2, ARRDC3,
LAT2, GOT1, LRIF1, MAN1C1, RFFL, ATP6V0A1, EMC10, FAM186A, LHFPL2, FAM161B, PIEZO1, GPR156, IGF2R, RHBDD3, MAP2K2, HLA-DPB1, DRC10, BAG6, SAA4, TOMM5, ZMYND15, PCK1, MICALL1, UNC5B, IGSF3,
METTL22, ITPR1, SYT6, KCTD21, CCER2, PYCARD, FASTKD4, RD3, HACL1, WRAP73, CEP170, SMARCD3, ADCY10, CLPS, ACTL8, ZNF280A, MARVELD2, HSD17B6, NCF2, PANK4, CRYBB3, PTPN5, OR4N5, CNTFR, LRRFIP2,
LRRC59, NAT1, SKI, KIAA0319L, FAM43B, POM121L2, SPTBN5, HDHD5, PLCB3, DIPK2B, SOHLH1, CPNE7, PRAMEF12, CD247, TM4SF1, CD101, SYNE4, PEX39, VN1R4, DCHS1, PLCB1, DPRX, RAP1GAP, ARHGAP12, PNRC2,
NRG2, TMEM252, VASH2, DCAF12, ZNF132, SPSB4, OR2T5, NXPH2, TRIM17, FAM117A, CCDC71L, SPN, KCNA10, FOXN1, PPP1R14D, SCAF8, C1S, DUOX1, SATB2, TMEM232, ODAD2, SPP1, VILL, PTPN3, ACBD4,
AGFG2, JADE2, MYH11, MDP1, PPARD, SEC24A, OR51B5, FRMPD2, USHBP1, UBR2, UCP1, APBA3, ANXA7, SCGB1D2, ANTXRL, SLC25A35, RCSD1, PTPN1, RRP1B, C1orf198, LGALS4, SYCP3, DIAPH1, PRRG3, IFITM1,
TMEM229B, LIPT1, RNF152, LNP1, CPA5, DNAH2, YPEL2, LRRC41, PBX2, NOSTRIN, SDF2L1, MPV17L2, CRAMP1, DEPDC1, RC3H1, MCEMP1, CDK8, PCDHAC2, HDHD3, ZXDB, TNF, TNNT3, SHMT1, CMC1, SMAD3,
NONO, ANKRD27, TCF23, TM6SF1, MS4A2, RABEP2, SPMAP2, REXO2, USP22, HYDIN, COMMD7, KHSRP, RIMBP3, TCP11L2, SP3, GOLGA4, LNPK, SLC16A1, FRS3, FCAMR, CDK13, ATP1B4, EIF2AK1, TFF1, MYBPHL,
MYBPC3, MDC1, BMP3, CLPX, OXT, ATP8B2, ITGA7, SOS1, PRICKLE1, MYB, EHD3, TMEM138, TRMT10B, HFE, SLC25A1, ZNF821, CDH15, FAXDC2, SOX13, APLNR, CXCL3, C19orf38, ITGB4, SHD, SPIRE2,
YPEL1, GSC2, ZNF792, ITM2B, TPRX1, CCDC68, IFITM5, KCNA5, GIPC1, COX15, ZNF442, CDC25A, PTPN20, PLA2G2D, FIMP1, BET1L, TMEM236, SNN, SLC16A5, GALNT18, SLAMF7, PLD3, TTC5, CEACAM21, TBKBP1,
ITGB6, MAN2A1, GSAP, SNX27, PHKA1, PEDS1, SRSF4, VSIR, CLEC10A, CD5, ZNF263, STON2, PLA2G1B, HSD17B14, GPR82, WWC2, MTG1, ARHGAP36, UCN, RPRD2, PLEKHG1, FOXP3, PITPNM1, JADE1, MCAM,
EFNB3, TBCCD1, SRGN, OR6C2, INSIG2, HDGFL3, DEPDC5, CHD7, PRAG1, SLC24A1, CIMAP3, MS4A5, SCGB1A1, CES3, MX1, PRDM12, HSPA12B, CIBAR2, MTA2, MED15, DTNA, JAML, GRHPR, TTLL11, RPUSD3,
WDTC1, ADGRA3, PRKD1, OR52N1, TSPAN33, DGAT2L6, CDH5, STEEP1, SCGB2A1, SUN5, TARBP2, CALCRL, CCDC190, ARID3A, HHATL, NBEAL1, TSPAN11, MDFI, PDX1, LDB1, TNK2, MAP3K5, STAT2, SLC30A9, MRPL13,
FOXL2NB, CKAP4, PRG2, RBM18, TRPV4, RPH3AL, PPCDC, PRKAA1, FAM131B, CSTB, LZTR1, TUBG2, REG1B, RIPK3, SCGB2A2, LMNTD2, BCL2L13, ASF1A, TXNRD2, LYG1, NGF, KLHL12, SPECC1, SPAG17, SPINT1,
KLHL18, ST6GALNAC1, OSGEPL1, OR2V2, CFB, CIART, ACSF3, PHTF1, WEE2, ATG12, TDO2, TAT, OR1F1, PRRC1, SCN10A, TP53TG5, ZNF326, CTSA, G3BP1, ARID5B, LRRC55, SCRG1, PLAAT5, IGLON5, GPR83,
CLCN6, KIF9, ANKRD31, MIEF2, OR2AT4, ZBTB5, NWD1, CBFA2T2, FSIP1, KRT4, GSTM3, TP53I3, TPTE2, PET117, SLC25A24, LDLR, KIAA0232, U2AF1L4, FAM221B, ZNF80, ESRRA, EVPLL, TMEM255A, ZFAND5, CNOT12,
MAGEF1, NT5E, HECA, DSG3, ARID5A, TYRO3, EBF2, SCAI, PKN3, PTPRA, TRAK1, ELF2, ZNF483, DLL1, LRRC8B, PPIP5K1, SHCBP1L, FGF21, KIAA1143, ZEB2, CP, GCM2, ZNF648, SCAF1, PDCD6,
PLBD2, LIN28A, KCNF1, GALE, CARS2, TMEM198, GRIN2D, CNIH3, MARCHF6, LRRC38, HRH4, FASTKD1, FLOT1, ART5, ATF7, CYBRD1, LRFN1, ABCC9, RGS18, ARHGAP30, CPED1, ANGEL2, SIRT5, CHIA, MORC3,
FGD2, STRC, ANTXR2, ASCC1, RP9, ZNF324, NOA1, SMARCD1, COA3, OR52N4, PEX16, VSIG8, GPR31, ZBED8L, MEIS3, PLSCR5, SKIL, TMEM121B, SLC20A1, RTP5, DIPK1B, TIAM1, MOAP1, PGC, ZKSCAN4,
HDAC11, CLCF1, RTN3, H6PD, VDR, FBXO48, MRGPRX3, ANAPC13, PLAU, SLC25A41, ANXA11, KRT10, CIB4, FBXW4, SHOX2, ATP1B3, FNDC5, PRKAG1, TMEM176A, MAP4K1, SP1, SRPX2, OR1D5, INO80E, WDR5B,
SHANK1, CABCOCO1, LRRC39, TAGAP, IL20RB, ACOT2, ZBED4, YTHDF2, ZNF621, CNGB1, EEA1, XIRP2, DARS2, STARD8, PCDHGA7, BSG, PRKAR2B, SREBF1, CCDC74B, GATAD2A, ZBTB9, CCDC14, LCE3D, TAOK3, CNTD1,
KRTAP13-3, KPNA7, FSCN2, LTBP3, CSDC2, ZKSCAN8, MAP7D1, MDGA1, CHCHD10, IFI35, TBXAS1, KCTD13, OR5B21, LST1, SP7, TERB2, ZNF425, LRRC36, TNFSF11, SLC26A11, ENC1, AAR2, PRTN3, MEN1, LSS,
COX10, CBX1, CNNM4, NDUFA9, USP1, MRPS15, ORAI2, ZNF641, TCEAL9, UCK2, TMEM72, PPP6R2, ARL4A, BCO2, KIFC1, MS4A6A, NLRC4, IL1B, FKBP9, RBM3, TIPE3, FAM234A, TFB1M, CFI, NR1H4,
PPP4R3B, SIDT1, LENEP, KCTD5, GCHFR, FLT3, STN1, GTPBP8, HARS2, OR2B6, SLFN12, XAGE2, ERAP1, DLG3, PDIA5, ADRA1D, AGGF1, SMO, SELENBP1, TRIM28, GARNL3, RNFT2, HSD3B7, OR4K2, MTERF3,
CORO1B, DEFB116, PLEKHM2, PACC1, COL9A2, CCNC, ITPK1, SYNPO2L, MEX3A

Gene set: K562
Human chronic myeloid leukemia in blast crisis established from the pleural effusion of a 53-year-old woman with chronic myeloid leukemia (CML) in blast crisis in 1970; cells can be used as highly sensitive targets in in-vitro natural killer assays; cells produce hemoglobin; cells carry the Philadelphia chromosome with a b3-a2 fusion gene. (Experimental Factor Ontology, EFO_0002067)
Link: https://depmap.org/portal/cell_line/ACH-000551
